# APC/C:Cdc20 Mediated Degradation Of Securin R-HSA-174154

Organism: Homo sapiens
Source: Enrichr library Reactome 2022
Set type: genes taking part in a curated pathway
Resource: https://reactome.org/download-data

Genes (67):
ANAPC1 ANAPC10 ANAPC11 ANAPC15 ANAPC16 ANAPC2 ANAPC4 ANAPC5 ANAPC7 CDC16 CDC20 CDC23 CDC26 CDC27 PSMA1 PSMA2 PSMA3 PSMA4 PSMA5 PSMA6 PSMA7 PSMA8 PSMB1 PSMB10 PSMB11
PSMB2 PSMB3 PSMB4 PSMB5 PSMB6 PSMB7 PSMB8 PSMB9 PSMC1 PSMC2 PSMC3 PSMC4 PSMC5 PSMC6 PSMD10 PSMD11 PSMD12 PSMD13 PSMD14 PSMD2 PSMD3 PSMD4 PSMD5 PSMD6 PSMD7
PSMD8 PSMD9 PSME1 PSME2 PSME3 PSME4 PSMF1 PTTG1 RPS27A SEM1 UBA52 UBB UBC UBE2C UBE2D1 UBE2E1 UBE2S
